Organism: Homo sapiens
Source: UniBind robust binding sites
Method: ChIP-seq peaks with a well-placed motif match, within 1000 bases of a transcription start site; from most of the collection's experiments

Genes with a site, most supported first (664):
AL357552.2, CTNNBIP1, ID3, SNORA73B, TAF12, AL360012.1, RNU11, RN7SKP16, TMCO2, AL356379.2, ENSG00000260971, AL592431.1, NFIA, ROR1-AS1, ENSG00000248458, RNU7-80P, AL117353.1, ENSG00000287647, NEXN-AS1, RNA5SP22, AL353651.1, LINC01362, DDAH1, AC092807.2, AC092807.3,
CLCA2, GBP3, ENSG00000284637, LOC124905716, ENSG00000270976, NTNG1, ATP1A1, MIR942, RNU1-75P, BOLA1, H2AC20, H2AC21, H2BC21, ENSG00000238279, OR10J6P, ENSG00000290105, ATP1B1, ENSG00000288139, Z97198.1, ENSG00000270084, ENSG00000289432, Y_RNA, AL136987.1, NEK7, ZNF281,
ENSG00000232296, ENSG00000224671, RNU5A-8P, AL034351.3, HHAT, MIR3122, LYPLAL1, AL161640.1, LINC01132, ENSG00000227854, CHRM3-AS2, ZBTB18, RPL7AP82, ENSG00000228027, C10orf67, C10orf67-AS1, ENSG00000234811, NRP1, PCDH15, FAM13C, JMJD1C, ENSG00000277056, ENSG00000225652, ENSG00000277981, RNU6-129P,
RGR, IFIT2, LOC124902477, ANKRD1, EXOC6, LOC102724351, ENSG00000288938, LOC101927692, MIR4682, MIR3941, ENSG00000236248, PPFIBP2, COX6CP5, AC091053.1, LINC02547, SOX6, ANO3, AC110058.1, ENSG00000255288, NAT10, ENSG00000255443, AL135934.1, AP003064.2, ENSG00000289259, TALAM1,
PRCP, AP000893.2, SYTL2, ENSG00000279304, SNORA32, SNORA25, ENSG00000279696, SNORD6, SNORA1, SNORA8, MMP7, CASP4, LOC100422300, AP003123.1, TEX12, ENSG00000254638, MIR100HG, VWA5A, MSANTD2, MSANTD2-AS1, PLEKHG6, NECAP1, ZNF705A, CLEC2B, APOLD1,
EPS8, MGST1, PLEKHA5, DNAI7, ETFRF1, ENSG00000255968, ENSG00000257896, AC025031.4, LIMA1, FAM186A, SMAGP, KRT80, ENSG00000257649, CBX5, CS, ENSG00000257303, RPSAP52, AC073530.1, AC090109.1, PHLDA1-AS1, AC130415.1, SNRPGP20, PTPRQ, LINC01490, ACSS3,
RASSF9, AC079598.1, ENSG00000258179, DUSP6, AC010201.1, AC090016.1, LOC105369908, PMCH, ENSG00000281344, TXNRD1, AC089985.1, C12orf75-AS1, AC087893.2, RNU4-1, CCDC62, C1QTNF9, LOC105370122, RNY1P1, UBE2L5, ENSG00000237879, ENSG00000230300, NBEA, MAB21L1, CCDC169, CCDC169-SOHLH2,
ENSG00000271216, HTR2A, MIR759, RAC1P8, LINC00358, SSR1P2, SLAIN1, AL354811.2, DCT, GPR180, ENSG00000286334, ITGBL1, IRS2, G2E3, AL136298.1, SEPTIN7P1, SSTR1, LOC112268136, LINC00639, ENSG00000258998, ENSG00000258537, AL365295.2, ENSG00000271484, KTN1, OTX2,
PCNX4, PCNX4-DT, LINC03033, LINC01303, HIF1A, HIF1A-AS3, MTHFD1, MAP3K9, PSEN1, PAPLN, AC013451.2, SPTLC2, DIO2, DIO2-AS1, AL049775.3, LINC02309, ENSG00000258752, RN7SL634P, AC078909.2, SPRED1, ENSG00000276107, RAB27A, CCPG1, PIERCE2, ENSG00000289948,
RPL21P117, ENSG00000240163, TLN2, MIR190A, AC103740.2, USP3, SMAD3, UACA, AC009269.3, CD276, EFL1, LOC124900361, MIR7-2, ENSG00000261549, RN7SL346P, ENSG00000289017, ENSG00000258773, NR2F2-AS1, AC005632.3, ENSG00000279554, NPIPB8, ENSG00000279789, AC074050.2, CLUHP3, AC010542.2,
LINC01572, ZFHX3, HSD17B2, ENSG00000289423, BANP, CD68, SNORD118, MIR1288, SLC47A1, AC010761.5, LOC101927018, RFFL, KRT223P, KRT15, ENSG00000263293, KAT7, ENSG00000267526, ENSG00000227036, AC097641.2, SNORD1B, SNORD1A, AP000864.1, LOC124900410, GREB1L-AS1, MIR133A1,
AC027449.1, TTC39C, ENSG00000266296, ENSG00000267101, ENSG00000267322, AC016383.3, ENSG00000290562, LINC01910, AC005391.1, AC005256.1, ENSG00000267174, AP1M1, AC020911.3, VN1R83P, ENSG00000280023, ENSG00000267375, HAS1, ENSG00000233684, ENSG00000228999, LINC01884, RNU6-951P, RNU6-566P, RN7SL635P, LOC100421347, STAMBP,
LOC112268419, LRRTM4-AS1, RNU2-63P, LOC105374852, LOC105373496, AC092168.2, TMEM87B, LINC02936, RNU4ATAC, ENSG00000265451, LOC105373682, AC104777.1, GPD2, AC008063.2, XIRP2, ENSG00000254552, KLHL41, ENSG00000275414, LINC01960, AC074286.1, NFE2L2, AC068196.1, AC093639.3, GULP1, MIR1245A,
MIR1245B, PCGEM1, SNORD70B, RNA5SP118, LINC01878, AC062015.1, SCYGR2, RNU6-107P, ENSG00000289505, ENSG00000230990, ID1, ENSG00000289875, MIR3193, ZFP64, ASMER1, AP001172.1, MIR99AHG, MIR155, TIAM1, ENSG00000237945, LOC124905013, RCAN1, ENSG00000159216, B3GALT5, AF064860.1,
TXNRD2, ENSG00000231369, CHEK2, ZNRF3, DRG1, RPL3, SNORD43, MRTFA, ENSG00000228242, ENSG00000290044, ENSG00000228956, RARB, KLHL25P1, LRRFIP2, IP6K2, RNU6ATAC16P, ENSG00000239831, SLMAP, RN7SL418P, LINC00870, GBE1, ENSG00000277746, AC021660.4, LINC00973, AC079382.2,
ENSG00000239828, MYH15, DZIP3, GUCA1C, DIMT1P1, ZBTB20, LINC02024, RPL10P7, GATA2, ENSG00000244300, RAB7A, ENSG00000251011, ENSG00000214283, NME9, AC117383.1, PLOD2, ENSG00000279320, TM4SF18, TM4SF1, AC108751.4, TM4SF4, SSR3, ENSG00000230457, LEKR1, PTX3,
SCHIP1, TMEM212, RNU6-1233P, LOC124906348, ABCC5-AS1, IGF2BP2, SNORD2, LOC101929106, ATP13A5, MIR4797, DLG1, AC139887.1, CLNK, AC024132.1, LINC02261, TMEM156, LINC02265, ENSG00000289761, LIMCH1, AC108050.1, ENSG00000251159, TXK, LOC124900886, CHIC2, ENSG00000251105,
AC111197.1, CSN3, RUFY3, RNU6-784P, AC009570.1, SHROOM3, HIGD1AP13, AC124016.2, PLAC8, AC104785.1, PDLIM5, GSTCD, SGMS2, CFI, ENSG00000285330, MIR297, ANK2, ENSG00000145391, TBC1D9, ENSG00000273472, USP38, PRMT9, LRBA, ENSG00000287226, RXFP1,
ENSG00000289249, CLCN3, AADAT, RPL5P11, MIR4276, SORBS2, AC026719.1, Metazoa_SRP, AC027335.1, RPS23P5, RETREG1, ENSG00000250629, AIG1P1, AC114977.2, OXCT1, NNT, HSPB3, NDUFB4P2, ENSG00000248288, ARHGEF28, ENSG00000249664, CCNH, MEF2C, AC093281.1, AC123595.1,
ARRDC3-AS1, ENSG00000250049, NR2F1, ENSG00000278958, AC016556.1, ZNF608, LINC02240, LOC105379158, ENSG00000249577, ENSG00000250603, ENSG00000250244, SEC24A, TGFBI, KLHL3, ENSG00000120709, CDC25C, AC008652.1, MIR3142, AC008662.1, AC091820.2, ENSG00000254192, LINC01411, MIR4645, SSR1, ENSG00000219993,
AL445430.2, RNU6-263P, KIAA0319, AL160400.1, H3C2, H1-4, ENSG00000291338, H2BC5, ENSG00000289117, H2AC7, ENSG00000282988, H4C5, H3C8, H4C11, H4C12, HMGA1, ENSG00000288879, MIR4462, ADGRF1, OPN5, NPM1P36, LOC100422587, SCAT8, EEF1A1, AL359715.1,
ENSG00000279022, LINC02542, MIR2113HG, ENSG00000228082, PREP, CDK19, TRAF3IP2, ENSG00000237234, LOC124901391, PKIB, RNF217, ECHDC1, LAMA2, LINC01013, VNN3P, AL591115.1, LINC03002, MIR3668, RNA5SP222, ENSG00000289851, ENSG00000218996, IPCEF1, ENSG00000288910, AL627422.2, TNRC18,
ENSG00000290091, ENSG00000244167, SNORA63, HDAC9, HYCC1, GPNMB, IGF2BP3, CREB5, ENSG00000188185, MIR4657, AC004870.2, LOC100533634, RNA5SP234, LINC03017, SRI, AC000065.2, ENSG00000278388, RNU6-1136P, SRPK2, ENSG00000242154, COG5, LRRN3, IMMP2L, LSMEM1, LINC01392,
TFEC, MTND4P6, AC002465.2, ENSG00000224897, AHCYL2, ENSG00000286722, LINC00513, LINC-PINT, LOC124900236, AC015987.1, ENSG00000289600, ENSG00000270729, LOC389602, ENSG00000249898, ENSG00000289145, PSD3-AS1, ENSG00000253993, AC091182.2, ENSG00000253181, AC087623.3, DKK4, LINC02984, AC018607.1, PPP1R42, C8orf34,
CRISPLD1, RPS5P5, RNU7-174P, LOC105375924, AC090572.3, SLC26A7, AC010834.1, ENSG00000270861, SYBU, AC022360.2, RNU4-37P, ENSG00000243498, LOC101927588, NSMCE2, ENSG00000253111, ENSG00000253438, LRATD2, PCAT2, MYC, CASC11, ENSG00000229140, ENSG00000243402, PTK2, PLGRKT, PDCD1LG2,
PTPRD, LURAP1L-AS1, ENSG00000288876, NFIB-AS1, RNU6-264P, MIR31, LINC01239, GNE, TJP2, MIR204, CYP1D1P, ANXA1, ENSG00000270954, GCNT1, MTND2P8, TLE4, FRMD3, MIR3153, PTCSC2, OR13C2, LOC100288416, ENSG00000204055, MT-TF, MT-RNR1, MT-ND1,
MT-TL1, MT-TV, MT-RNR2, ENSG00000228459, FAM9B, SHROOM2, CLCN4, ENSG00000229083, TMSB4X, ENSG00000289472, ENSG00000270069, ENSG00000270497, IL13RA2, FHL1

Transcription factor: LHX2 (LIM homeobox 2)
